Organism: Gallus gallus
Source: Gene Ontology annotations
Aspect: biological process
Evidence codes: IBA biological aspect of ancestor; IEA electronic annotation

Genes annotated directly (1):
- ARHGAP24 (Rho GTPase activating protein 24): involved in, IBA

Genes annotated directly: involved in, IEA (4):
A0A8V0ZI40, ADAM17, COL5A1, HBEGF

GO term: wound healing, spreading of epidermal cells
The migration of an epidermal cell along or through a wound gap that contributes to the reestablishment of a continuous epidermis.
Identifier: GO:0035313
Parent terms: is a wound healing, spreading of cells
